Organism: Homo sapiens
Source: Harmonizome dataset GO Biological Process Annotations
Set type: biological process
Association: gene-biological process associations from curated gene annotations
Measurement: association by literature curation

Genes (79):
JUN APCS HTN3 CCL5 CTSG HPN HAMP NCF1 EIF2AK2 PTX3 CCNK ZNF639 TLR2 SMAD3 VAPB HMGA2 SMARCA4 APOE DEFA3 DCD HIPK2 TGFB1 TNIP1 PPIB CAMP
DEFA5 APOL1 YTHDC2 TFAP4 TREM1 HYAL2 TBC1D20 ITGAV DEFA6 NTRK3 RXRA PRKN ELANE PABPN1 SNW1 C9 PC CHD1 CPSF4 TUSC2 TAF11 RRAGA SP1 HDAC1 CD4
SERPINB9 POU2F3 DAG1 AQP1 TARDBP REST EP300 HTN1 BAD TYMS BCL2L11 CD209 S100A12 RNASE7 SLC25A6 INSR CLEC4M INPP5K ALB SMARCB1 LEF1 LTF ATG7 GNLY MBL2
CCL3 BCL2L1 VAPA DEFA4

Gene set: modification of morphology or physiology of other organism
The process in which an organism effects a change in the structure or processes of a second organism. (Gene Ontology, GO_0035821)
Link: http://amigo.geneontology.org/amigo/term/GO:0035821
